Set: UO31
Species: Homo sapiens
Database: Harmonizome dataset CCLE Cell Line Gene CNV Profiles
Description: Human renal cancer cell line. (BRENDA Tissue and Enzyme Source Ontology, BTO_0004234)
Set type: cell line
Association: gene-cell line associations by copy number variation of gene across cell lines
Measurement: copy number variation by microarray

High copy number (291):
PRSS46P, CDYL2, PRSS45P, THOC3, MPG, POLR3K, SELENOK, ACTR8, CHDH, ITIH1, SNORD19B, SNORD69, SPCS1, GLT8D1, NEK4, GNL3, SNORD19, GRM2, TEX264, IQCF6, IQCF4P, IQCF3, LINC00696, DUSP7, IQCF5,
IQCF1, IQCF2, DCAF1, MANF, RBM15B, MIR4787, RFT1, SPATA12, PRKCD, C3orf18, HEMK1, GLYCTK, MIR135A1, CISH, MAPKAPK3, IL17RB, STIMATE, STIMATE-MUSTN1, MUSTN1, ACY1, PCBP4, PARP3, RPL29, ABHD14B, GPR62,
RRP9, ABHD14A, ITIH3, ITIH4, NPRL2, ZMYND10, CYB561D2, TMEM115, BAP1, ABHD14A-ACY1, CACNA2D3-AS1, LRTM1, POC1A, RAD54L2, WNT5A, PDE12, ZNF501, ZNF502, KIAA1143, KIF15, TASOR, SNRNP25, CCDC66, NAA80, IFRD2,
HYAL3, HYAL1, HYAL2, TUSC2, HESX1, ASB14, MIRLET7G, ARHGEF3-AS1, WDR82, DENND6A, CACNA1D, ARF4, NICN1, IL17RD, TCTA, AMT, TMEM42, MIR564, USP19, QARS, APEH, MST1, DALRD3, IMPDH2, MIR191,
NDUFAF3, WDR6, MIR425, PTH1R, ZDHHC3, TGM4, MYL3, ALAS1, TLR9, TWF2, DAG1, P4HTM, NRADDP, RBM5-AS1, CCDC12, MON1A, MST1R, QRICH1, DNAH1, CACNA2D2, ESRG, PHF7, SEMA3G, NISCH, TNNC1,
CDHR4, XCR1, RBM6, GMPPB, AMIGO3, RNF123, MIR5193, INKA1, PBRM1, CCR1, IP6K1, CXCR6, RHBDF1, SCAP, LARS2-AS1, NPRL3, LIMD1-AS1, LIMD1, LARS2, C3orf62, MIR4271, RASSF1, GNAI2, SEMA3B, LSMEM2,
SLC6A20, APPL1, CCR9, USP4, PPM1M, TOPAZ1, KLHDC8B, CIMIP7, CCDC71, LAMB2, LAMB2P1, EXOSC7, CLEC3B, CDCP1, BSN, BSN-DT, ELP6, UBA7, CAMKV, ARIH2, TRAIP, NBEAL2, TKT, TMEM158, STAB1,
RHOA, RTP3, SETD2, CCR2, CCR5, CCR3, ARIH2OS, ERC2-IT1, ZNF197, ZNF35, ZNF660, FYCO1, SACM1L, CCRL2, LTF, PTPN23, MIR138-1, LZTFL1, DNAH12, NT5DC2, UQCC5, ARHGEF3, RBM5, IHO1, CSPG5,
KIF9, GPX1, LRRC2, CRIPTO, ALS2CL, TMIE, PRSS50, LOC100132146, MIR1226, ABHD5, KLHL18, TCAIM, ZNF445, SLMAP, H2BW2, GNAT1, SLC38A3, SEMA3F, DCP1A, PRKAR2A, ZKSCAN7, SNRK, SLC25A20, MIR711, COL7A1,
FLNB, UCN2, DHX30, DOCK3, NCKIPSD, KIF9-AS1, SLC26A6, TMEM89, FBXW12, H2BW1, SNRK-AS1, UQCRC1, ABHD6, DNASE1L3, PRSS42P, ANO10, KCTD6, ACOX2, CACNA2D3, PDHB, MIR4793, CELSR3, RPP14, IP6K2, CAMP,
MIR4443, SMARCC1, TREX1, SEC22C, POMGNT2, SS18L2, VIPR1, GASK1A, SPINK8, NME6, MIR3938, ATRIP, TMA7, PLXNB1, CCDC51, CDC25A, FAM107A, PXK, MAP4, PFKFB4, ZNF589, LYZL4, FAM3D, HIGD1A, ZNF662,
ACKR2, CYP8B1, KRABD1, NKTR, SHISA5, CCK, ZBTB47, KLHL40, CCDC13-AS1, CCDC13, HHATL, CFAP20DC, ERC2, TRAK1, TBC1D3B, EIF1B

Low copy number (245):
APOOL, ENAH, LOC550113, TMPRSS11F, PI4KAP2, KNSTRN, IVD, DISP2, PHGR1, CCDC9B, ANKRD63, PAK6-AS1, PAK6, PLCB2, TMCO5A, RPUSD2, MRPL42P5, CHST14, BAHD1, RHOV, CHAC1, DLL4, VPS18, SPINT1, OIP5-AS1,
CHP1, LTK, NDUFAF1, ITPKA, RTF1, OVOL1, RPAP1, ELL3, PIN4P1, MIR1282, SERF2-C15ORF63, SERF2, HYPK, SERINC4, GOLM2, TERB2, MAP1A, MAPDA, LCMT2, TUBGCP4, ZSCAN29, EPB42, CATSPER2P1, PDIA3, STARD9,
HAUS2, LRRC57, CDAN1, SNAP23, TTBK2, ZNF106, EIF3J, EIF3J-DT, CAPN3, CTDSPL2, LPCAT4, EMC4, NUTM1, MIR627, GJD2, ACTC1, VPS39, GANC, TMEM87A, GALNTL5, PGBD4, EMC7, DCAF13P3, AP4E1, USP50,
USP8, GABPB1-IT1, TRPM7, HDC, DTWD1, JMJD7, JMJD7-PLA2G4B, MIR4310, PLA2G4B, FGF7, EID1, THBS1, BUB1B, SRP14, SRP14-DT, TSLIG3B, LINC02694, RASGRP1, ZFYVE19, C15orf62, RAD51-AS1, RAD51, GCHFR, RMDN3, DNAJC17,
PPP1R14D, KNL1, INO80, EXD1, GABPB1-AS1, MIR4712, OIP5, NUSAP1, GREM1, SCG5, ARHGAP11A, TYRO3, SLC24A5, CTXN2, MYEF2, ZNF770, WDR76, MFAP1, TMEM62, CCNDBP1, UBR1, TRIM69, AFG2B, GATM, SLC28A2,
TGM7, DUOX1, DUOXA2, DUOXA1, TP53BP1, DUOX2, NOP10, SLC30A4, COXFA4L3, MIR147B, BLOC1S6, MIR4713, TIPE3, SPPL2A, SLC27A2, SECISBP2L, CEP152, DUT, LINC02915, GPR176, SPRED1, CCDC32, SLC12A6, SORD, CLCN4,
TMCO5B, GABPB1, PUDP, MYZAP, GCOM1, MIR626, ANP32AP1, LOC145845, CSNK1A1P1, AQR, FRMD5, HMGN2P46, MIR4510, CHRM5, SQOR, MIR3942, ONECUT1, TMOD2, LYSMD2, GLDN, LOC388692, MAPKBP1, FSIP1, NDUFAF4P1, MIR4716,
COPS2, GALK2, BMF, MGA, FCGR1CP, PPIP5K1, ALK, LEO1, KATNBL1, PATL2, SPG11, TGM5, SCG3, DMXL2, ARPP19, MIR1266, BCL2L10, GNB5, PLA2G4D, FAM227B, CKMT1B, PARD3B, DPH6, CDIN1, MEIS2,
B2M, EMB, ATOSA, TMOD3, MYO5C, SHC4, MAPK6, FBN1, SPTBN5, ATP8B4, EIF2AK4, CDC73, FBXL7, AVEN, MYO5A, NOMO1, SLC12A1, GLI3, EHD4, CYP19A1, H2BC18, PLA2G4E, CATSPER2, CHST11, LINC00869,
PLA2G4F, ZDHHC11, STRC, CKMT1A, FMN1, SHROOM2, SEMA6D, SHF, GALNT13, KICS2, C12orf56, DPH6-DT, COL18A1, GSTT1, LOC391322, ULK4, FGF12, SRGAP1, ESPNP, NBPF4
